microRNA set: chromatin looping (GO:0140588)
Species: Mus musculus
Database: miEAA, GO Annotations indirect mature

microRNAs (1):
- mmu-miR-297a-5p
